# hexose metabolic process (GO:0019318)

Organism: Caenorhabditis elegans
Source: WormEnrichr library GO Biological Process AutoRIF
Set type: genes linked to the term through PubMed papers that mention both

Genes (18):
aak-2, acs-7, age-1, clk-1, ctl-3, daf-16, daf-2, dyn-1, eat-2, fasn-1, galt-1, gst-4, hosl-1, mev-1, sbp-1, sir-2.1, skn-1, sod-3
